Set: solvent
Species: Homo sapiens
Database: Harmonizome dataset GeneRIF Biological Term Annotations
Set type: biological term
Association: gene-biological term associations from literature-supported statements describing functions of genes
Measurement: association by literature curation

Genes (42):
- ALB (albumin)
- APOBEC3G (apolipoprotein B mRNA editing enzyme catalytic subunit 3G)
- APP (amyloid beta precursor protein)
- ATP7A (ATPase copper transporting alpha)
- AZGP1 (alpha-2-glycoprotein 1, zinc-binding)
- BACE1 (beta-secretase 1)
- CASP1 (caspase 1)
- CKB (creatine kinase B)
- CLEC5A (C-type lectin domain containing 5A)
- COMT (catechol-O-methyltransferase)
- CYP1A2 (cytochrome P450 family 1 subfamily A member 2)
- CYP3A4 (cytochrome P450 family 3 subfamily A member 4)
- DRD2 (dopamine receptor D2)
- EGFR (epidermal growth factor receptor)
- EXTL2 (exostosin like glycosyltransferase 2)
- GARS1 (glycyl-tRNA synthetase 1)
- GDF5 (growth differentiation factor 5)
- GLRX5 (glutaredoxin 5)
- GSTM1 (glutathione S-transferase mu 1)
- IAPP (islet amyloid polypeptide)
- IFT57 (intraflagellar transport 57)
- IL20 (interleukin 20)
- IL20RA (interleukin 20 receptor subunit alpha)
- IL20RB (interleukin 20 receptor subunit beta)
- KEAP1 (kelch like ECH associated protein 1)
- LGALS1 (galectin 1)
- MBP (myelin basic protein)
- OST4 (oligosaccharyltransferase complex subunit 4, non-catalytic)
- POR (cytochrome p450 oxidoreductase)
- PPARA (peroxisome proliferator activated receptor alpha)
- PPARG (peroxisome proliferator activated receptor gamma)
- PTK2 (protein tyrosine kinase 2)
- RNASE3 (ribonuclease A family member 3)
- S100A11 (S100 calcium binding protein A11)
- S100A7A (S100 calcium binding protein A7A)
- S100B (S100 calcium binding protein B)
- SF1 (splicing factor 1)
- SNCA (synuclein alpha)
- SOD1 (superoxide dismutase 1)
- TF (transferrin)
- TP53 (tumor protein p53)
- TTR (transthyretin)
